# amd1

Organism: Homo sapiens
Source: Harmonizome dataset GeneRIF Biological Term Annotations
Set type: biological term
Association: gene-biological term associations from literature-supported statements describing functions of genes
Measurement: association by literature curation

adenosylmethionine decarboxylase 1. This gene encodes an important intermediate enzyme in polyamine biosynthesis. The polyamines spermine, spermidine, and putrescine are low-molecular-weight aliphatic amines essential for cellular proliferation and tumor promotion. Multiple alternatively spliced transcript variants have been identified. Pseudogenes of this gene are found on chromosomes 5, 6, 10, X and Y. [provided by RefSeq, Dec 2013] (NCBI Entrez Gene Database, 262)

Genes (2):
MYCN AMD1
